Gene set: 6q25 microdeletion syndrome ORPHA:251056
Species: Homo sapiens
Database: Enrichr library Orphanet Augmented 2021
Set type: genes associated with a disease
Resource: http://www.orphadata.org/

Genes (101):
YLPM1, ANKRD36, MYCBP2, KANSL1, VPS13C, REL, AKAP9, ZNF471, AGO3, FAM228B, ZNF154, SHPRH, NIPBL, ARID1A, NPIPB4, ZNF445, ZNF292, NCOA2, CHD2, MACF1, NFAT5, ZNF37BP, MBD5, POU2F1, JMJD1C,
ANKRD36C, BLTP1, ZC3H6, MIPOL1, CEP350, NKTR, STARD9, MDM4, PEAK1, HERC1, LRCH3, ASTN2, ATM, ADAM32, BPTF, NCOR1, KIAA1328, FSIP2, NSD3, SMAD2, SMG1, AP000769, PRDM2, BRD10, TUT4,
HECTD4, HMBOX1, VPS13B, MGA, VPS13D, ZNF493, REV3L, ZSCAN30, TNRC6B, ARID1B, ADAMTSL3, ARID2, INO80D, CHD6, BIRC6, HELZ, SPEN, SZT2, LRIG2, KAT6B, ZDHHC15, ATP9B, KPNA5, USF3, CREBBP,
SETD2, INTU, BAZ2B, ZNF814, EP300, BOD1L1, ASH1L, ZNF236, KMT2C, SMG1P1, MYO9A, KMT2A, ATRX, USP34, RPAP2, NOPCHAP1, CHD9, PHC3, ATXN3, WDPCP, ATF7IP, UBN2, KMT2E, KAT6A, ALMS1,
HOOK3
